GO term: phosphofructokinase activity
Species: Escherichia coli K-12
Database: Gene Ontology annotations
Description: Catalysis of the transfer of a phosphate group, usually from ATP, to a phosphofructose substrate molecule.
Identifier: GO:0008443
Parent terms: is a phosphotransferase activity, alcohol group as acceptor; is a carbohydrate kinase activity
Child terms with annotated genes: 6-phosphofructokinase activity (2); 1-phosphofructokinase activity (1)
Aspect: molecular function
Evidence codes: IBA biological aspect of ancestor; IEA electronic annotation

Genes annotated directly (3):
- fruK (1-phosphofructokinase): enables, IBA; IEA
- pfkA (6-phosphofructokinase 1): enables, IEA
- pfkB (6-phosphofructokinase 2): enables, IEA
